Organism: Danio rerio
Source: Gene Ontology annotations
Aspect: cellular component
Evidence codes: IBA biological aspect of ancestor; ISS sequence or structural similarity

Genes annotated directly (2):
- borcs6 (BLOC-1 related complex subunit 6): part of, IBA
- bloc1s2 (biogenesis of lysosomal organelles complex 1 subunit 2): part of, IBA

Genes annotated directly: part of, ISS; IBA (4):
- borcs7 (BLOC-1 related complex subunit 7)
- kxd1 (KxDL motif containing 1)
- borcs5 (BLOC-1 related complex subunit 5)
- borcs8 (BLOC-1 related complex subunit 8)

GO term: BORC complex
A protein complex that is involved in positioning of the lysosome within the cytoplasm and which is composed of BLOC1S1, BLOC1S2, BORCS5, BORCS6, BORCS7, BORCS8, KXD1 and SNAPIN. The BORC complex recruits ARL8 at the cytosolic face of lysosomes and couples them to microtubule plus-end-directed kinesin motors.
Identifier: GO:0099078
Parent terms: is a intracellular protein-containing complex
